Transcription factor: AT3G42860
Species: Arabidopsis thaliana
Database: AGRIS AtRegNet

DAP-seq targets, PMID 27203113 (2167):
3BETAHSD/D1, 3BETAHSD/D2, A/N-InvB, A/N-InvC, AACT1, AAE7, AAP4, AAT, ABCB1, ABCB11, ABCB12, ABCB17, ABCB23, ABCG1, ABCG12, ABCG21, ABCG25, ABCG37, ABCG42, ABCI12, ABCI17, ABF2, ABI1, ABI3, ABR1,
ACA1, ACA2, ACA9, ACD6, ACI1, ACLA-1, ACLA-3, ACO2, ACR11, ACS, ACS1, ACS11, ACS2, ACS5, ACS8, ACS9, ACT11, ACYB-2, ADC2, ADF5, ADNT1, ADT4, AFP3, AGD6, AGD8,
AGD9, AGL20, AGL31, AGL66, AGL79, AGL81, AGO4, AGP11, AGP18, AGP22, AGP5, AGP6, AHP5, AIR3, AKN2, ALD1, ALDH2C4, ALG10, ALP, AMP1, AMT1;1, AMT1;2, ANAC026, ANK1, AOC3,
AOP1, AP4.3A, APRR4, APTX, AQI, ARAD2, ARCK1, AREB3, ARF1, ARFB1C, ARI8, ARI9, ARR3, ARR4, ARSK1, ASML2, ASPG1, ASY3, AT1G01390, AT1G01440, AT1G01453, AT1G01471, AT1G01540, AT1G01570, AT1G01660,
AT1G02360, AT1G02410, AT1G02550, AT1G02575, AT1G03030, AT1G03100, AT1G03210, AT1G03370, AT1G03540, AT1G03820, AT1G04360, AT1G04680, AT1G05136, AT1G05291, AT1G05450, AT1G05575, AT1G05700, AT1G05790, AT1G06000, AT1G06330, AT1G06923, AT1G07175, AT1G07280, AT1G07473, AT1G07650,
AT1G08165, AT1G08210, AT1G09195, AT1G09390, AT1G09400, AT1G09620, AT1G09750, AT1G09980, AT1G10040, AT1G10090, AT1G10180, AT1G10340, AT1G10490, AT1G10900, AT1G11210, AT1G11220, AT1G11230, AT1G11320, AT1G11370, AT1G11440, AT1G11540, AT1G11670, AT1G12030, AT1G12160, AT1G12190,
AT1G12244, AT1G12423, AT1G12760, AT1G12800, AT1G12890, AT1G12990, AT1G13000, AT1G13380, AT1G13485, AT1G13550, AT1G13670, AT1G14240, AT1G14260, AT1G14340, AT1G14730, AT1G15290, AT1G15400, AT1G15405, AT1G15530, AT1G15800, AT1G15885, AT1G16170, AT1G16225, AT1G16260, AT1G16670,
AT1G17160, AT1G17390, AT1G17490, AT1G17600, AT1G17640, AT1G17860, AT1G17930, AT1G17970, AT1G18335, AT1G19240, AT1G19380, AT1G19410, AT1G19860, AT1G20100, AT1G20380, AT1G20480, AT1G20490, AT1G20816, AT1G21286, AT1G21520, AT1G21680, AT1G21920, AT1G22040, AT1G22440, AT1G22550,
AT1G23000, AT1G23037, AT1G23350, AT1G23510, AT1G23710, AT1G23830, AT1G23840, AT1G24068, AT1G24140, AT1G24440, AT1G25460, AT1G25570, AT1G26100, AT1G26200, AT1G26550, AT1G26690, AT1G26850, AT1G26930, AT1G26940, AT1G27100, AT1G27120, AT1G27180, AT1G27695, AT1G27921, AT1G27930,
AT1G28250, AT1G28390, AT1G28400, AT1G28680, AT1G28840, AT1G29179, AT1G29730, AT1G29740, AT1G29850, AT1G30020, AT1G30320, AT1G30340, AT1G30690, AT1G30720, AT1G30730, AT1G30757, AT1G30780, AT1G31220, AT1G31355, AT1G31540, AT1G32460, AT1G33020, AT1G33440, AT1G33475, AT1G33610,
AT1G33880, AT1G34044, AT1G34060, AT1G34300, AT1G34360, AT1G34420, AT1G34570, AT1G35181, AT1G35333, AT1G35340, AT1G35350, AT1G35537, AT1G36070, AT1G36970, AT1G37037, AT1G41790, AT1G43675, AT1G43980, AT1G44020, AT1G45015, AT1G45063, AT1G45229, AT1G45760, AT1G45832, AT1G47480,
AT1G47860, AT1G47950, AT1G48070, AT1G48210, AT1G48625, AT1G48640, AT1G49030, AT1G49032, AT1G49050, AT1G49870, AT1G50180, AT1G50380, AT1G50770, AT1G51230, AT1G51645, AT1G51790, AT1G51805, AT1G51850, AT1G51860, AT1G51870, AT1G51900, AT1G51920, AT1G52110, AT1G52130, AT1G52200,
AT1G52780, AT1G52810, AT1G52870, AT1G53350, AT1G53366, AT1G53635, AT1G54445, AT1G54890, AT1G55265, AT1G55450, AT1G55535, AT1G55750, AT1G55880, AT1G55928, AT1G56020, AT1G56190, AT1G56460, AT1G56480, AT1G56540, AT1G57670, AT1G58037, AT1G59550, AT1G59660, AT1G59710, AT1G59740,
AT1G59770, AT1G59865, AT1G59880, AT1G59910, AT1G60110, AT1G60380, AT1G60420, AT1G60830, AT1G61260, AT1G61500, AT1G61600, AT1G61660, AT1G61930, AT1G62120, AT1G62290, AT1G62310, AT1G62370, AT1G62660, AT1G63205, AT1G63230, AT1G63580, AT1G63740, AT1G63860, AT1G64385, AT1G64405,
AT1G64625, AT1G64830, AT1G65080, AT1G65365, AT1G65483, AT1G65486, AT1G65490, AT1G65500, AT1G65845, AT1G65850, AT1G66180, AT1G66310, AT1G66450, AT1G66480, AT1G66553, AT1G66780, AT1G66890, AT1G66910, AT1G67060, AT1G67328, AT1G67410, AT1G67480, AT1G67510, AT1G67580, AT1G67620,
AT1G67635, AT1G67720, AT1G68330, AT1G68440, AT1G68875, AT1G69030, AT1G69160, AT1G69450, AT1G69550, AT1G69790, AT1G69890, AT1G69900, AT1G69980, AT1G70160, AT1G70420, AT1G70450, AT1G70740, AT1G70810, AT1G70990, AT1G71090, AT1G71691, AT1G72060, AT1G72120, AT1G72131, AT1G72175,
AT1G72870, AT1G72890, AT1G73160, AT1G73740, AT1G73850, AT1G73875, AT1G74120, AT1G74300, AT1G74360, AT1G74450, AT1G74610, AT1G74750, AT1G74780, AT1G74790, AT1G74820, AT1G74910, AT1G75163, AT1G75590, AT1G75640, AT1G75710, AT1G75810, AT1G76070, AT1G76120, AT1G76290, AT1G76360,
AT1G76520, AT1G76530, AT1G76660, AT1G76780, AT1G76970, AT1G76994, AT1G77095, AT1G77260, AT1G77290, AT1G77520, AT1G77780, AT1G77890, AT1G78060, AT1G78190, AT1G78330, AT1G78400, AT1G78420, AT1G78840, AT1G78850, AT1G78860, AT1G79570, AT1G79740, AT1G79870, AT1G80450, AT1G80530,
AT1G80831, AT2G01023, AT2G01130, AT2G01410, AT2G01560, AT2G02440, AT2G02680, AT2G03100, AT2G03250, AT2G03510, AT2G03580, AT2G03900, AT2G04495, AT2G04510, AT2G04740, AT2G04860, AT2G05133, AT2G05803, AT2G05910, AT2G05970, AT2G06025, AT2G06822, AT2G07811, AT2G08986, AT2G10330,
AT2G11135, AT2G11651, AT2G12640, AT2G13542, AT2G13851, AT2G13910, AT2G13975, AT2G14635, AT2G14870, AT2G14878, AT2G15170, AT2G15780, AT2G16410, AT2G16660, AT2G16760, AT2G17000, AT2G17043, AT2G17340, AT2G17760, AT2G18010, AT2G18115, AT2G18690, AT2G20562, AT2G20835, AT2G21020,
AT2G21520, AT2G21840, AT2G21850, AT2G22030, AT2G22220, AT2G22360, AT2G22660, AT2G23148, AT2G23200, AT2G23330, AT2G23360, AT2G23710, AT2G24130, AT2G24160, AT2G24255, AT2G24600, AT2G25300, AT2G25409, AT2G25430, AT2G25460, AT2G26270, AT2G27590, AT2G27630, AT2G27650, AT2G27660,
AT2G27770, AT2G28270, AT2G28390, AT2G28440, AT2G28570, AT2G28710, AT2G28810, AT2G28920, AT2G28940, AT2G29010, AT2G29790, AT2G29810, AT2G29995, AT2G30090, AT2G30220, AT2G31240, AT2G31345, AT2G31820, AT2G31990, AT2G32220, AT2G32295, AT2G32520, AT2G33255, AT2G33390, AT2G33509,
AT2G33760, AT2G33780, AT2G33847, AT2G33890, AT2G33970, AT2G34150, AT2G34160, AT2G34990, AT2G35250, AT2G35859, AT2G35910, AT2G36040, AT2G36180, AT2G36440, AT2G36470, AT2G36690, AT2G36860, AT2G36885, AT2G37440, AT2G37690, AT2G37700, AT2G37780, AT2G37820, AT2G37980, AT2G38010,
AT2G38550, AT2G39040, AT2G39210, AT2G39410, AT2G39420, AT2G39518, AT2G39530, AT2G39540, AT2G39580, AT2G39640, AT2G39950, AT2G39980, AT2G40020, AT2G40050, AT2G40113, AT2G40230, AT2G41170, AT2G41178, AT2G41342, AT2G41380, AT2G42060, AT2G42110, AT2G42320, AT2G42460, AT2G42760,
AT2G43210, AT2G43300, AT2G43610, AT2G43620, AT2G43690, AT2G43890, AT2G44220, AT2G44380, AT2G44390, AT2G44770, AT2G45220, AT2G45610, AT2G45630, AT2G45670, AT2G46150, AT2G46535, AT2G46550, AT2G46915, AT2G46940, AT2G47720, AT2G47740, AT3G01060, AT3G01513, AT3G01740, AT3G01830,
AT3G01960, AT3G02430, AT3G02468, AT3G02510, AT3G03405, AT3G03500, AT3G03670, AT3G03680, AT3G03845, AT3G03855, AT3G03930, AT3G04140, AT3G04220, AT3G04500, AT3G04721, AT3G04750, AT3G04854, AT3G04970, AT3G05320, AT3G05390, AT3G05810, AT3G06142, AT3G07230, AT3G07260, AT3G07273,
AT3G07340, AT3G07450, AT3G09030, AT3G09050, AT3G09060, AT3G09080, AT3G09385, AT3G09720, AT3G09735, AT3G09830, AT3G09960, AT3G10250, AT3G10720, AT3G11180, AT3G11590, AT3G11640, AT3G11810, AT3G11860, AT3G12040, AT3G12390, AT3G12850, AT3G12900, AT3G12910, AT3G12915, AT3G12950,
AT3G13228, AT3G13403, AT3G13500, AT3G13590, AT3G13594, AT3G13610, AT3G13800, AT3G13820, AT3G13880, AT3G13898, AT3G13950, AT3G14360, AT3G14740, AT3G14830, AT3G14910, AT3G15250, AT3G15310, AT3G15357, AT3G15518, AT3G15700, AT3G15710, AT3G15920, AT3G16300, AT3G16510, AT3G16565,
AT3G17090, AT3G17140, AT3G18450, AT3G18790, AT3G18840, AT3G18930, AT3G19010, AT3G19240, AT3G19250, AT3G19400, AT3G19430, AT3G19660, AT3G20160, AT3G20270, AT3G20340, AT3G20360, AT3G20380, AT3G20610, AT3G20760, AT3G21290, AT3G21300, AT3G21351, AT3G21650, AT3G21770, AT3G21810,
AT3G22060, AT3G22250, AT3G22415, AT3G22920, AT3G23175, AT3G23550, AT3G23600, AT3G24180, AT3G24190, AT3G24518, AT3G24570, AT3G24610, AT3G24780, AT3G25233, AT3G25600, AT3G25610, AT3G25680, AT3G25720, AT3G26440, AT3G26480, AT3G26610, AT3G26720, AT3G26747, AT3G26950, AT3G27150,
AT3G27200, AT3G27360, AT3G27390, AT3G27400, AT3G27420, AT3G27845, AT3G27997, AT3G27999, AT3G28480, AT3G28630, AT3G28850, AT3G28918, AT3G28923, AT3G28950, AT3G29034, AT3G29140, AT3G29170, AT3G29240, AT3G29260, AT3G29635, AT3G29680, AT3G29725, AT3G29771, AT3G29773, AT3G30187,
AT3G30705, AT3G30838, AT3G31051, AT3G32023, AT3G32047, AT3G32435, AT3G32975, AT3G33030, AT3G33058, AT3G33118, AT3G33131, AT3G33187, AT3G33530, AT3G42100, AT3G42550, AT3G42645, AT3G42792, AT3G42796, AT3G42916, AT3G43540, AT3G43570, AT3G43980, AT3G44060, AT3G44093, AT3G44150,
AT3G44205, AT3G44610, AT3G44700, AT3G45180, AT3G45200, AT3G45256, AT3G45260, AT3G45660, AT3G45935, AT3G46280, AT3G46990, AT3G47090, AT3G47110, AT3G47295, AT3G47380, AT3G47490, AT3G47590, AT3G47830, AT3G48020, AT3G48080, AT3G48237, AT3G48570, AT3G48630, AT3G48640, AT3G48660,
AT3G48710, AT3G48960, AT3G48980, AT3G49220, AT3G49370, AT3G49400, AT3G49930, AT3G49950, AT3G50040, AT3G50120, AT3G50130, AT3G50170, AT3G50200, AT3G50280, AT3G50340, AT3G50640, AT3G50650, AT3G50764, AT3G50860, AT3G51330, AT3G51340, AT3G51360, AT3G51370, AT3G51890, AT3G52030,
AT3G52105, AT3G52470, AT3G52480, AT3G52535, AT3G52800, AT3G52920, AT3G53040, AT3G53100, AT3G53668, AT3G53950, AT3G54270, AT3G54520, AT3G54790, AT3G54980, AT3G55410, AT3G55700, AT3G55790, AT3G55870, AT3G56300, AT3G56720, AT3G56880, AT3G57100, AT3G57120, AT3G57460, AT3G57700,
AT3G57790, AT3G57958, AT3G58280, AT3G58520, AT3G58600, AT3G58720, AT3G58890, AT3G58940, AT3G59052, AT3G59470, AT3G59765, AT3G59940, AT3G60200, AT3G60286, AT3G60480, AT3G60710, AT3G60940, AT3G61010, AT3G61270, AT3G61310, AT3G61950, AT3G62080, AT3G62200, AT3G62220, AT3G62280,
AT3G62422, AT3G62570, AT3G62630, AT3G62850, AT3G62990, AT3G63240, AT3G63380, AT4G00005, AT4G00165, AT4G00200, AT4G00300, AT4G00700, AT4G01110, AT4G01210, AT4G01380, AT4G01460, AT4G01516, AT4G01740, AT4G02250, AT4G02340, AT4G02410, AT4G03380, AT4G03460, AT4G03480, AT4G03880,
AT4G03920, AT4G03965, AT4G04296, AT4G04730, AT4G04745, AT4G04972, AT4G05610, AT4G06534, AT4G06632, AT4G06700, AT4G06750, AT4G07475, AT4G08360, AT4G08450, AT4G08555, AT4G08691, AT4G08750, AT4G08850, AT4G10140, AT4G11190, AT4G11200, AT4G11290, AT4G11300, AT4G11521, AT4G11630,
AT4G11790, AT4G11900, AT4G12010, AT4G12065, AT4G12270, AT4G12410, AT4G12650, AT4G12840, AT4G13500, AT4G14390, AT4G14610, AT4G15070, AT4G15260, AT4G15270, AT4G15563, AT4G15740, AT4G16162, AT4G16195, AT4G16230, AT4G16500, AT4G16630, AT4G17610, AT4G17690, AT4G18000, AT4G18205,
AT4G18250, AT4G18460, AT4G18900, AT4G18940, AT4G19160, AT4G19220, AT4G19360, AT4G19520, AT4G19530, AT4G20000, AT4G20080, AT4G20730, AT4G20770, AT4G21250, AT4G21865, AT4G21902, AT4G21950, AT4G22020, AT4G22305, AT4G22470, AT4G22530, AT4G22580, AT4G22640, AT4G22800, AT4G22840,
AT4G23470, AT4G23540, AT4G23610, AT4G23720, AT4G23730, AT4G23760, AT4G23950, AT4G23970, AT4G24060, AT4G24090, AT4G24290, AT4G24310, AT4G24330, AT4G24530, AT4G24550, AT4G25090, AT4G25400, AT4G25740, AT4G26055, AT4G26380, AT4G26480, AT4G26550, AT4G26830, AT4G26940, AT4G27020,
AT4G27120, AT4G27270, AT4G27300, AT4G27620, AT4G27640, AT4G27740, AT4G27852, AT4G28030, AT4G28088, AT4G28260, AT4G28706, AT4G28900, AT4G29090, AT4G29260, AT4G29270, AT4G29750, AT4G29780, AT4G30060, AT4G30640, AT4G31230, AT4G31310, AT4G31410, AT4G31660, AT4G31985, AT4G32120,
AT4G32360, AT4G32390, AT4G32560, AT4G32870, AT4G32970, AT4G33770, AT4G33870, AT4G33910, AT4G34150, AT4G34420, AT4G34480, AT4G34950, AT4G35110, AT4G35160, AT4G35985, AT4G36230, AT4G36370, AT4G36550, AT4G36700, AT4G36960, AT4G37250, AT4G37483, AT4G37700, AT4G38030, AT4G38552,
AT4G39060, AT4G39420, AT4G39780, AT4G39830, AT4G39840, AT4G39952, AT4G40011, AT4G40065, AT4G40070, AT5G01200, AT5G01350, AT5G01670, AT5G03435, AT5G03490, AT5G03640, AT5G04970, AT5G05090, AT5G05190, AT5G05310, AT5G06330, AT5G06480, AT5G06520, AT5G06570, AT5G06990, AT5G07310,
AT5G07360, AT5G07650, AT5G07710, AT5G07770, AT5G08310, AT5G08460, AT5G08670, AT5G08680, AT5G08690, AT5G10010, AT5G10410, AT5G10695, AT5G10760, AT5G11090, AT5G11250, AT5G11325, AT5G11560, AT5G11850, AT5G11970, AT5G12000, AT5G12850, AT5G13210, AT5G13590, AT5G13890, AT5G13940,
AT5G13950, AT5G13980, AT5G14020, AT5G14210, AT5G14330, AT5G14520, AT5G14860, AT5G14940, AT5G16170, AT5G16880, AT5G16900, AT5G17110, AT5G17500, AT5G18210, AT5G18310, AT5G18360, AT5G18650, AT5G18661, AT5G19050, AT5G19100, AT5G19350, AT5G19700, AT5G20310, AT5G20790, AT5G20860,
AT5G21050, AT5G21940, AT5G22390, AT5G22560, AT5G22700, AT5G23520, AT5G23700, AT5G23850, AT5G23903, AT5G23989, AT5G24040, AT5G24230, AT5G24260, AT5G24460, AT5G24600, AT5G25100, AT5G25280, AT5G25440, AT5G25451, AT5G25930, AT5G26700, AT5G27020, AT5G27095, AT5G27490, AT5G27771,
AT5G27925, AT5G28253, AT5G28280, AT5G28288, AT5G28310, AT5G28570, AT5G28580, AT5G28600, AT5G28660, AT5G28696, AT5G28823, AT5G28830, AT5G29030, AT5G29060, AT5G29635, AT5G30380, AT5G30490, AT5G31787, AT5G31804, AT5G32450, AT5G32628, AT5G34832, AT5G34854, AT5G34868, AT5G35339,
AT5G35370, AT5G35540, AT5G35860, AT5G36297, AT5G36903, AT5G36925, AT5G36930, AT5G37130, AT5G37210, AT5G37240, AT5G37352, AT5G37442, AT5G37474, AT5G37478, AT5G37480, AT5G37540, AT5G38210, AT5G38250, AT5G38270, AT5G38275, AT5G38440, AT5G38610, AT5G38700, AT5G38910, AT5G38990,
AT5G39000, AT5G39020, AT5G39030, AT5G39090, AT5G39532, AT5G39770, AT5G40510, AT5G40590, AT5G40690, AT5G40800, AT5G41170, AT5G41380, AT5G41420, AT5G41612, AT5G41810, AT5G42250, AT5G42320, AT5G42420, AT5G42440, AT5G42930, AT5G42955, AT5G43100, AT5G43420, AT5G43520, AT5G43710,
AT5G43910, AT5G44090, AT5G44375, AT5G44574, AT5G44585, AT5G44680, AT5G44910, AT5G44920, AT5G45000, AT5G46195, AT5G46260, AT5G46325, AT5G46720, AT5G47070, AT5G47150, AT5G47225, AT5G47250, AT5G47420, AT5G47980, AT5G48140, AT5G48175, AT5G48440, AT5G48560, AT5G48605, AT5G48620,
AT5G48657, AT5G48680, AT5G49170, AT5G49430, AT5G49470, AT5G49500, AT5G49560, AT5G49665, AT5G49770, AT5G50140, AT5G50860, AT5G51220, AT5G51270, AT5G51300, AT5G51340, AT5G51380, AT5G51490, AT5G51590, AT5G51780, AT5G51795, AT5G51800, AT5G52030, AT5G52410, AT5G52800, AT5G52810,
AT5G53135, AT5G54148, AT5G54400, AT5G54700, AT5G54710, AT5G54720, AT5G54760, AT5G54920, AT5G55100, AT5G55132, AT5G55180, AT5G55610, AT5G56960, AT5G57230, AT5G57710, AT5G57970, AT5G58150, AT5G58720, AT5G59680, AT5G59790, AT5G59990, AT5G60320, AT5G60580, AT5G60615, AT5G60980,
AT5G61140, AT5G61350, AT5G61890, AT5G62350, AT5G62420, AT5G62610, AT5G62760, AT5G62770, AT5G62970, AT5G63168, AT5G63200, AT5G64100, AT5G64120, AT5G64460, AT5G64541, AT5G64685, AT5G64880, AT5G65130, AT5G65166, AT5G65370, AT5G65500, AT5G65990, AT5G66240, AT5G66310, AT5G66340,
AT5G66490, AT5G66590, AT5G66930, AT5G67020, AT5G67340, AT5G67350, AT5G67410, AT5G67411, AT5G67430, AT5G67510, AT5G67540, AT5MAT, ATB' GAMMA, ATBCAT-5, ATCHX13, ATFP8, ATGP4, ATGSTF13, ATHAL3B, ATI1, ATL15, ATMAP65-6, ATMND1, ATNTH1, ATOBGM,
ATPMEPCRC, ATR, ATRER1C1, ATRX, ATSAC1B, ATSYTF, AUX1, AZG2, BAK1, BAP2, BAT1, BBX29, BCDH BETA1, BETA-VPE, BGAL1, BGAL5, BIA1, BIGYIN, BPEp, BSK2, BSL1, BT2, BUD2, BZIP28, BZIP53,
bZIP58, c-NAD-MDH1, CA2, CAD1, CAD6, CAM2, CAM3, CAMS1, Cand3, Cand6, CARA, CARB, CAS1, CAT1, CAT8, CAX4, CAX5, CB5-C, CBL7, CBP60G, CCR1, CCX4, CDI, CDS2, CEN2,
CER9, CERK1, CESA5, CHI, CHR17, CINV1, CINV2, CIP111, CK1, ckl12, ckl4, CKX7, CLC2, CLE14, CLE27, CLPP4, CLV1, CML43, CMPG2, CNGC17, CNGC3, CNGC8, CNX5, COBL5, CPK17,
CPK21, CPK29, CPK5, CPZ, CR4, CRF11, CRF5, CRK10, CRK11, CRK14, CRK15, CRK2, CRK23, CRK25, CRK26, CRK27, CRK31, CRK34, CRK5, CSLA02, CSLA11, CSLA14, CSLC6, CSN5A, CW9,
CWINV5, CXE20, CYCA2;3, CYCD1;1, CYP702A7P, CYP704A2, CYP705A1, CYP705A12, CYP705A15, CYP705A18, CYP705A20, CYP705A24, CYP705A25, CYP705A28, CYP705A33, CYP705A6, CYP707A3, CYP710A3, CYP71B2, CYP71B24, CYP71B7, CYP72A7, CYP735A2, CYP78A5, CYP78A6,
CYP78A8, CYP78A9, CYP81D3, CYP81D5, CYP81D7, CYP81F3, CYP83A1, CYP84A4, CYP86A2, CYP86A7, CYP96A1, CYP96A3, D27, DABB1, DCAF1, DD18, DEL3, DFL2, DGAT2, DGK1, DIN10, DIN9, DL1, DML2, DMR6,
DOF1, DSEL, DUR3, DWF1, DWF4, E2F3, EB1C, EBS1, EC1.4, ECA2, EDA31, EDA39, EDA8, EFE, EHD2, ELF4-L4, ELF5A-3, emb1513, EMB2271, emb2739, emb2746, EMB2766, EMB3114, EMB3131, EMB3137,
EMB975, ENGase85A, ENODL3, ENODL4, EP3, EPF1, ERF104, ERF14, ERF7, ERG28, ERO1, ERO2, ERS1, ESK1, ESP, ETG1, EXL7, EXO70B2, EXO70C2, EXO70E2, EXO70F1, EXO70H1, EXO70H2, EXPA1, EXT4,
F8H, FANCM, FAR5, FAS2, FBA6, FBW2, FC2, FCLY, FDM4, FER, FEY, FH4, FH8, FKF1, FLDH, FQR1, FRO2, FRO5, FRS1, FRU, FRUCT5, ftsh3, FUS6, GA20OX3, GA2OX4,
GA2OX5, GAE1, GAI, GAPB, GASA5, GATA1, GATA5, GATA9, GAUT6, GBF3, GCS1, GDAP1, GDU5, GER1, GER2, GFA2, GGPS4, GH9B1, GH9B16, GH9B17, GH9B6, GH9C3, GID1C, GIL1, GL3,
GLP8, GLR2.1, GLR5, GPAT1, GPAT3, GPAT6, GRI, GSA1, GSR 1, GSTF2, GSTF7, GSTU27, GSTU28, GTB1, GTR2, GulLO2, GulLO3, HA2, HA5, HAC12, HAE, HAG1, HAOX1, HAP6, HAP8,
HAT2, HAT3, HB17, HCD1, HCF152, HDA9, HDH, HEMA2, hemb2, HEMC, HERK1, HIT3, HLECRK, HMT-1, HO4, HR3, HSFB3, HSK, HSL1, HWI1, HY5, IAA10, IAA2, IAA28, IAMT1,
IAR1, ICK1, IDD1, IGMT4, IIL1, ILL3, ILR2, INT4, IOS1, IPP2, IPT5, IPT7, IQD19, IQD22, IQD23, IQD25, IQD26, IRT1, IRX12, IRX15-L, IWS1, JAL31, JAL34, JAR1, JAZ1,
JAZ10, JP630, KAC1, KAN3, KAT3, KCS1, KCS12, KCS3, Kin3, KIPK, KNAT5, KUP6, LAC12, LACS1, LAF3, LBD24, LBD25, LBD41, LCBK2, LCR16, LCR43, LCR84, LDOX, LECRKA4.1, LGT8,
LGT9, LHT7, LIG1, LigB, LINC4, LIP1, LNG1, LOG6, LOG8, LOL2, LOS1, LOV1, LOX1, LOX2, LPA1, LPPepsilon1, LPR1, LPR2, LSM3B, LSU4, LTI65, LTI78, LUH, LUL3, LUT2,
LYK4, LYK5, LYM2, MAKR1, MAKR5, MAMI, MAPKKK13, MAPKKK14, MAPKKK15, MAPKKK18, MAPKKK5, MAPKKK6, MC2, MED6, MEE39, MEK1, MES15, MGH3, MIM, MIR166g, MIR168b, MIR172c, MIR827, MKK2, MKS1,
MLO12, MLO14, MLO3, MMD1, MMP, MORF6, MPK17, MPK2, MPK3, MPK6, MRPL11, MS2, MS5, mtACP2, MTHFR2, MTM1, MUB2, MUG1, MVD1, MYB108, MYB11, MYB2, MYB23, MYB41, MYB51,
MYB68, MYB70, MYB84, MYB86, MYB87, MYB92, MYB94, MYB96, MYB98, MYB99, MYBL2, MYBR1, NAC001, NAC016, NAC090, NAC1, NAC105, NADK1, NAK, NAKR2, NAP1;3, NCED2, NCED3, NDL2, NDT1,
NF-YA2, NF-YA8, NF-YC8, NHL3, NHO1, NIA1, NiaP, NIP3;1, NLA, NodGS, NOP56, NPR1, NPR4, NPY5, NQR, NRPB10, NRPB12, NRPB2, NRPB5, NRPE5, NRT1:2, NS1, NSL1, NST-K1, NTMC2T4,
NUDT12, NUDT18, NUDX27, OASA2, OASB, OASC, OBP2, OBP4, OCT6, OFP15, OFP18, OPCL1, ORP2A, OVA6, OWL1, P4H5, P5CS1, PA200, PAB3, PAO3, PAP14, PAP5, PAP9, PBCP, PBL1,
PBP1, PDE334, PDE337, PDF2, PDIL1-3, PDV2, pEARLI4, PEL3, PEN1, PEN2, PEP7, PERK2, PERK6, PERK9, PEX11D, PFD3, PG2, PGAZAT, PGP1, PHOS34, PHR2, PHS1, PHT1;3, PIRL1, PIRL8,
PIT1, PKp3, PLC1, PLC8, PLL2, PLL4, PLL5, PLP8, PME3, PME38, PME61, PMEPCRF, PMSR2, PMT1, PMT5, POLA2, POR C, PP2-B14, PP2-B6, PP2C5, PPI2, pPLAIIIbeta, PRA1.G2, PRE5, PROPEP3,
PROT2, PRR5, PRX52, PRXCA, PSAD-2, PSAT1, PSD1, PSK1, PSK4, PSK6, PTF1, PTR3, PUB12, PUB17, PUB18, PUB24, PUP8, QRT2, QSOX1, RABA1b, RABA1e, RABA2D, RAN4, Rap2.6L, RBL,
RBP47C, RBP47C', RE2, REP, REV3, RFO1, RGA1, RGL2, RGLG4, RGXT2, RGXT3, RHA3A, RHS16, RHS19, RIC10, RK3, RKD4, RL2, RLP19, RLP23, RLP32, RLP33, RLP36, RLP38, RLP4,
RLP46, RLP9, RMA2, RMR1, ROC1, ROPGEF11, ROPGEF6, RPM1, RPP8, RPS2, RPS4, RR3, RRA3, RRS1, RRTF1, RTFL4, RTFL8, RTL1, RUP2, RVE1, RWA1, SAC9, SAUR9, SBT4.12, SCPL15,
scpl18, SCPL19, scpl26, SCPL45, scpl46, scpl50, SDG29, SDR3, SDR5, SEN1, SEP1, SGT1A, SGT1B, SHN2, SHR, SHS1, SIEL, SIP1, SIP2;1, SK18, sks4, SLY2, SNAP33, SOBER1, SOBIR1,
SOG1, SOS2, SOX, SP1L4, SPDS3, SPL1, SPPL5, SRO5, SS3, STH, STN7, STOP1, STP1, STT3A, STZ, SUC1, SUC2, SULTR1;1, SULTR1;2, SUT2, SWEET7, SWI3C, SYN2, SYP111, SYP121,
SYP125, SYP43, TAF6B, TAS3, TBL28, TBL32, TBL7, TCP20, TEJ, TET12, TET14, TH1, TH9, THH1, THO7, TI1, TIP2, TKI1, TLP1, TLP7, TOC159, TOC64-III, TOC64-V, TPK1, TPP,
TPS8, TRM21, TRM23, TRM9, TT2, TTA1, TTG1, TZP, UBC33, UBP11, UCNL, UCP5, UGD2, UGT71D1, UGT72E3, UGT74D1, UGT76B1, UGT76E1, UGT84A4, UMAMIT13, UMAMIT24, UMAMIT32, UMAMIT37, UNE1, UPB1,
UPI, UPS1, URED, USPL1, UTR2, UVR8, VAD1, VAMP727, VAP27-1, VCL1, VEL1, VIK, VPS26A, VSR5, VSR6, VSR7, VTC5, WAK2, WAKL2, WAKL4, WAKL6, WAT1, WAVH2, WOX4, WR3,
WRKY11, WRKY15, WRKY17, WRKY22, WRKY23, WRKY27, WRKY29, WRKY33, WRKY35, WRKY40, WRKY47, WRKY48, WRKY49, WRKY50, WRKY51, WRKY58, WRKY62, WRKY7, WRKY71, WRKY72, XBAT34, XGD1, XIH, XND1, XPO1A,
XRCC4, XTH18, XTH2, XTH20, XYL1, YDA, YLS5, YUC5, ZAR1, ZAT6, ZF1, ZF2, ZIP2, ZIP5, ZIP9, ZW9, ZWI
